Organism: Danio rerio
Source: Gene Ontology annotations
Aspect: molecular function
Evidence codes: IBA biological aspect of ancestor

Genes annotated directly (2):
- hykk.1 (hydroxylysine kinase, tandem duplicate 1): enables, IBA
- hykk.2 (hydroxylysine kinase, tandem duplicate 2): enables, IBA

Further genes annotated to more specific terms (1):
- aldh18a1 (aldehyde dehydrogenase 18 family, member A1)

GO term: amino acid kinase activity
Catalysis of the transfer of a phosphate group, usually from ATP, to an amino acid substrate.
Identifier: GO:0019202
Parent terms: is a kinase activity
Child terms with annotated genes: glutamate 5-kinase activity (1); hydroxylysine kinase activity (2)
